# Xanthoma

Organism: Homo sapiens
Source: Enrichr library DisGeNET
Set type: genes associated with a disease
Resource: https://www.disgenet.org

Genes (20):
APOE JPH3 APOA1 TTPA G6PC1 ABCG5 LDLR ABCG8 APOB SLC37A4 CYP27A1 LDLRAP1 ALOX5AP LPA PCSK9 APOC2 ALOX5 CCL2 ABCA1 HDL3
